Organism: Caenorhabditis elegans
Source: WormEnrichr library Phenotypes WormBase 2018
Set type: genes associated with a phenotype

Genes (16):
aex-2, aex-3, egl-2, egl-23, egl-36, exp-2, exp-3, kin-1, mau-7, mau-8, nlp-40, pbo-4, ric-7, unc-25, unc-26, ZK909.7

Gene set: expulsion defective WBPhenotype:0000996
